GO term: positive regulation of cell size
Species: Candidozyma auris
Database: Gene Ontology annotations
Description: Any process that increases cell size.
Identifier: GO:0045793
Synonyms: up regulation of cell size; up-regulation of cell size; upregulation of cell size
Parent terms: is a regulation of cell size
Aspect: biological process
Evidence codes: IEA electronic annotation

Genes annotated directly (1):
- B9J08_003424: acts upstream of or within, IEA
